Disease: brain edema
Species: Homo sapiens
Database: Rat Genome Database disease ontology annotations
Description: A brain disease that is characterized by excess accumulation of fluid in the intracellular and/or extracellular spaces of the brain, has symptom nausea, has symptom vomiting, has symptom blurred vision, has symptom seizure, has symptom coma.
Identifier: DOID:4724
Synonyms: Brain Swelling; brain swellings; Cerebral Edema; Cerebral Edemas, Vasogenic; Cytotoxic Brain Edema; Cytotoxic Cerebral Edema
Parent terms: is a Edema; is a brain disease
Child terms with annotated genes: PEHO syndrome (3); Early-Onset Progressive Encephalopathy with Brain Edema and/or Leukoencephalopathy (2)
Evidence codes: EXP inferred from experiment; IAGP association of genotype and phenotype; IDA direct assay; IEP expression pattern; ISO sequence orthology

Genes annotated directly (40):
- ABCC8 (ATP binding cassette subfamily C member 8): ISO PMID:16550187 | treatment, ISO PMID:23633925
- AQP1 (aquaporin 1 (Colton blood group)): IEP PMID:27487831; ISO PMID:21560328
- AQP3 (aquaporin 3 (Gill blood group)): IEP PMID:27487831
- AQP4 (aquaporin 4): ISO PMID:20111877; ISO PMID:20541575; ISO PMID:20720509; 3 more
- AVPR1A (arginine vasopressin receptor 1A): ISO PMID:16671476
- C5 (complement C5): ISO PMID:11136932
- CACNA1B (calcium voltage-gated channel subunit alpha1 B): IEP PMID:27487831
- CDH8 (cadherin 8): IAGP from ClinVar PMID:25741868
- CP (ceruloplasmin): ISO PMID:16671455
- CRH (corticotropin releasing hormone): IEP PMID:27487831
- CXCL2 (C-X-C motif chemokine ligand 2): ISO PMID:18830379
- DMD (dystrophin): ISO PMID:22338606
- F2 (coagulation factor II, thrombin): ISO PMID:20541575
- F2R (coagulation factor II thrombin receptor): ISO PMID:20541575
- GALT (galactose-1-phosphate uridylyltransferase): IAGP from ClinVar PMID:10070616
- GFAP (glial fibrillary acidic protein): ISO PMID:20111877
- GYS2 (glycogen synthase 2): IAGP from ClinVar PMID:16199547
- HMOX1 (heme oxygenase 1): ISO PMID:23438812
- ICAM1 (intercellular adhesion molecule 1): ISO PMID:20570121
- IL18 (interleukin 18): treatment, ISO PMID:22338606
- KCNN4 (potassium calcium-activated channel subfamily N member 4): IEP PMID:27487831
- MAP3K7 (mitogen-activated protein kinase kinase kinase 7): ISO PMID:26347470
- MMP9 (matrix metallopeptidase 9): EXP from CTD PMID:15529013; ISO PMID:20541575
- MOCS2 (molybdenum cofactor synthesis 2): IAGP from ClinVar PMID:10053004
- MYL9 (myosin light chain 9): EXP from CTD PMID:17419808
- MYLK (myosin light chain kinase): EXP from CTD PMID:19943851
- NOS2 (nitric oxide synthase 2): EXP from CTD PMID:19374494
- NTN1 (netrin 1): EXP from CTD PMID:29162556
- OTC (ornithine transcarbamylase): IAGP from ClinVar PMID:25741868
- PLAT (plasminogen activator, tissue type): EXP from CTD PMID:29651748; ISO PMID:18718505
- PLAU (plasminogen activator, urokinase): EXP from CTD PMID:11677890; ISO PMID:18718505
- S100B (S100 calcium binding protein B): EXP from CTD PMID:19027832; ISO PMID:19147496
- SCN3B (sodium voltage-gated channel beta subunit 3): IEP PMID:27487831
- SERPINE2 (serpin family E member 2): ISO PMID:18442833
- SERPINF1 (serpin family F member 1): treatment, IDA PMID:17692294
- SOD2 (superoxide dismutase 2): IEP PMID:27487831
- TJP1 (tight junction protein 1): IAGP from ClinVar PMID:25741868
- TLR3 (toll like receptor 3): IAGP from ClinVar PMID:25741868
- TNF (tumor necrosis factor): EXP from CTD PMID:21276434
- VEGFA (vascular endothelial growth factor A): ISO PMID:15879344; ISO PMID:21560328

Further genes annotated to more specific terms (5):
IGF1 KIF1A NAXD NAXE ZNHIT3
